Organism: Homo sapiens
Source: miEAA, NPInter mature

microRNAs (8):
- hsa-miR-340-5p
- hsa-miR-6884-5p
- hsa-miR-382-5p
- hsa-miR-5590-3p
- hsa-miR-7-2-3p
- hsa-miR-499a-3p
- hsa-miR-142-3p
- hsa-miR-223-3p

microRNA set: TRAF3IP3
